Structure: Z4.aappa
Species: Caenorhabditis elegans
Database: Alliance of Genome Resources curated wild-type expression
Description: post-embryonic cell of pedigree Z4.aappa
Identifier: WBbt:0007742
Parent terms: is a post-embryonic cell

Genes expressed here (1):
- lin-12 (lin-12/Notch intracellular domain): (Nematoda Life Stage, in situ reporter) PMID:8647389
